Organism: Homo sapiens
Source: Harmonizome dataset GO Molecular Function Annotations 2023
Set type: molecular function
Association: gene-molecular function associations from curated gene annotations
Measurement: association by literature curation

Genes (24):
- GLUL (glutamate-ammonia ligase)
- ZDHHC19 (zDHHC palmitoyltransferase 19)
- ZDHHC11 (zDHHC palmitoyltransferase 11)
- ZDHHC21 (zDHHC palmitoyltransferase 21)
- ZDHHC4 (zDHHC palmitoyltransferase 4)
- ZDHHC8 (zDHHC palmitoyltransferase 8)
- YKT6 (YKT6 vesicular SNARE protein)
- ZDHHC18 (zDHHC palmitoyltransferase 18)
- ZDHHC20 (zDHHC palmitoyltransferase 20)
- ZDHHC7 (zDHHC palmitoyltransferase 7)
- ZDHHC15 (zDHHC palmitoyltransferase 15)
- ZDHHC14 (zDHHC palmitoyltransferase 14)
- ZDHHC2 (zDHHC palmitoyltransferase 2)
- ZDHHC9 (zDHHC palmitoyltransferase 9)
- ZDHHC5 (zDHHC palmitoyltransferase 5)
- ZDHHC12 (zDHHC palmitoyltransferase 12)
- ZDHHC6 (zDHHC palmitoyltransferase 6)
- ZDHHC23 (zDHHC palmitoyltransferase 23)
- ZDHHC22 (zDHHC palmitoyltransferase 22)
- ZDHHC3 (zDHHC palmitoyltransferase 3)
- ZDHHC17 (zDHHC palmitoyltransferase 17)
- ZDHHC24 (zDHHC palmitoyltransferase 24)
- ZDHHC11B (zDHHC palmitoyltransferase 11B (putative))
- ZDHHC1 (zDHHC palmitoyltransferase 1)

Set: protein-cysteine S-palmitoyltransferase activity
Catalysis of the transfer of a palmitoyl group to a sulfur atom on the cysteine of a protein molecule. (Gene Ontology, GO_0019706)
Link: http://amigo.geneontology.org/amigo/term/GO:0019706
